Organism: Homo sapiens
Source: ChEA3 tissue library, fibroblast
Content: genes co-expressed with the factor in samples of this tissue

Co-expressed genes (300):
CTD-3057O21.1, AGGF1P6, RP1-102E24.6, GS1-388B5.1, DRICH1, C3orf52, GJC2, JTBP1, STMN1P1, ANO7, RP1-121G13.3, H2AZP6, HMGN3P1, AC007881.4, RP11-693J15.3, CLHC1, RMDN2, GCA, SNRPGP14, TIMM17BP1, MCTP1, MRPS33P2, GNAT2, ANKRD36B, SAMD15,
CCDC32, KRT18P39, OR2A20P, MFSD1P1, HMGN1P8, ZNF182, SRRD, RP11-591L14.1, GORAB, PCMTD1P1, RPL23AP78, MED28P3, BBS4, RP11-161H23.8, SMARCD2, NUDT15, NRIP1, ZNF354A, CYP2AB1P, RP11-606M12.1, COLQ, ARMC10P1, RPS20P15, ARPP19, SLC25A10,
RPL23AP32, GPSM2, COG5, AL590762.6, DENND3, WDR5B, TUB, SART3, MARCHF10, RP11-216N21.1, RP4-799P18.5, SPATA9, NRDE2, RCOR3, PTMAP4, RP11-410L14.1, NAA16, EIF4EP5, CCSER2, RP4-620E11.4, DTNA, AC109829.2, RP11-810O3.2, MTND1P36, OR2A9P,
RPS5P2, AC015977.5, LRRC27, PSPC1P1, TBP, DENND1B, WDR43, KRT18P45, RP11-274B21.1, CDC14A, CORO6, ATP23, OMG, RPS24P16, RP11-520P18.1, RP3-435K13.1, ANKRD55, TMEM154, CCDC66, AC008155.2, CYP2W1, CTD-2370N5.3, MEAF6P1, CERS5, SNRPBP1,
AC107081.1, ZNF136, GNE, LRRC66, DDX10, PINLYP, HERC2P9, GRAMD2A, TRAJ23, ERMN, DNAJB14, TSTD2, CTC-512J14.1, RP11-182J1.14, KMT2C, ZNF841, PRR4, BIN3, SARM1, UBE2V1P9, KRT18P22, RPS15AP18, BCRP3, MPP3, ERP27,
AC066615.1, RP11-465B22.3, SLC39A11, PPP6R3, FAM238B, RP11-277P12.6, RP11-807C20.2, XDH, NF1P10, PUS7L, TRPM7, RPL9P2, FMO9P, ANKDD1B, ANKRD28, MTND5P13, ARSJ, EEF1AKMT2, SEH1L, RNF17, RBP5, MRPL9, RP4-673D20.3, RP11-331F4.4, FHDC1,
COPS2, EED, AC144530.1, RP1-190J20.2, MYLKP1, FGD5P1, TRHDE, AP001258.5, TRIM24, NTN5, RP11-244E17.1, SHC1P2, BRDT, CTA-351J1.1, AC093106.6, SLC25A16, NOL8, CEP95, ELF2, FERMT3, MTCYBP14, SHTN1, RPL29P3, ARHGDIG, LY6G5C,
RPL23AP63, BTF3P12, ADGRF2P, C3AR1, ADAM18, TSHZ1, CRYBG3, RP11-339B9.1, SRL, RWDD4P2, LBHD1, IL23R, RNF10, COLGALT1, USP9Y, GLRXP3, SCAPER, MTCO1P45, ACRV1, CDK6, ATP6V1D, CYRIB, EIF4EP2, CFAP44, MTCP1,
RP11-380G5.3, TRPV1, ZCCHC8, RP11-79D8.2, RP11-231P20.2, PCDHGB8P, CABP4, ULBP1, IFT43, ANXA13, AC005838.2, ZFR, NDUFAF5, RAMACL, ABCF2, CASP2, RP11-317F20.2, HMGB3P26, RENBP, ATP5PBP1, SERPINA10, RP1-241P17.4, WNT9B, TMSB15A, GALNT6,
CCDC97, BTBD10, GAPDHP28, LGALS4, RBM6, SLC60A2, RP11-531F16.3, RP11-79L9.2, AL645728.1, RP3-509L4.3, SLIRP-OT1, IPCEF1, PTDSS1, TXLNA, MAP4K1, SKIC8, AP4B1, MINDY1, FBXL2, AC007237.2, CEACAM22P, CCDC175, KLRC1, SENP7, ARNT2,
SLC52A3, CTD-3131K8.1, DDIAS, KLF2P2, RP11-327P2.7, GPALPP1, SRD5A1, RPL21P13, ZNF132, H2AZP4, LGALS9B, CELA2A, MTND2P26, CDH12, AC092651.1, RP3-363L9.1, RPS23P2, RP11-79P5.3, RPL7P58, LY6G6E, LARP4B, RPS3AP29, SNRPEP2, SLC47A2, ZNF135,
MRPL54, RPL21P2, SH2D1B, SPTLC3, DDX47, ZNF157, DHRS9, AGAP5, KLRG1, DMC1, AC008810.1, AL135745.1, RP11-404E12.1, GAR1, LRRC47, RNF223, DNAAF1, HMGB3P30, FCMR, VAV1, RP4-800M22.4, TMEM39A, RPL29P25, AC008759.1, HNRNPDP1

Transcription factor: ZNF700 (zinc finger protein 700)
